Organism: Rattus norvegicus
Source: Rat Genome Database disease ontology annotations
Evidence codes: ISO sequence orthology

Genes annotated directly (1):
- Col17a1 (collagen type XVII alpha 1 chain): ISO from OMIM; ISO from ClinVar PMID:10636730

Disease: Junctional Epidermolysis Bullosa 4, Intermediate
An autosomal recessive, nonlethal skin disorder characterized by blistering and erosions at birth or shortly afterward. Caused by homozygous or compound heterozygous mutation in the COL17A1 gene on chromosome 10q25.
Identifier: DOID:9000413
Synonyms: GABEB; generalized atrophic benign epidermolysis bullosa; JEB4; Junctional Epidermolysis Bullosa 4, Non-Herlitz Type; junctional epidermolysis bullosa, localisata variant
Parent terms: is a junctional epidermolysis bullosa non-Herlitz type
